adult fruitless aDT-e (female) neuron
Drosophila melanogaster, Alliance of Genome Resources curated wild-type expression

Adult female fruitless neuron that develops from neuroblast ALl1 (Ito et al., 2013; Yu et al., 2013). There are approximately 29 of these per hemisphere (Cachero et al., 2010).

Identifier: FBbt:00110423
Synonyms: female aDT-e neuron
Parent terms: is a adult fruitless aDT-e neuron; part of female organism

Genes expressed here (1):
- fru (fruitless): (adult stage, in situ reporter) PMID:20832311
